HP_LEFT_VENTRICULAR_NONCOMPACTION_CARDIOMYOPATHY
Homo sapiens, MSigDB 2026.2.Hs, Human Phenotype Ontology

Left ventricular noncompaction cardiomyopathy. Left ventricular non-compaction (LVNC) is characterized by prominent left ventricular trabeculae and deep inter-trabecular recesses. The myocardial wall is often thickened with a thin, compacted epicardial layer and a thickened endocardial layer. In some patients, LVNC is associated with left ventricular dilatation and systolic dysfunction, which can be transient in neonates. [PMID:17916581]

Exact source: HP:0011664

Members (12):
C10orf71, CRLS1, DTNA, EMD, MIB1, MLYCD, MYL2, MYOCD, NONO, RYR2, TBX5, TPM1
